# lymphocyte migration into lymphoid organs (GO:0097021)

Organism: Homo sapiens
Source: miEAA, GO Annotations indirect mature

microRNAs (36):
hsa-miR-520g-3p, hsa-miR-5702, hsa-miR-548ah-5p, hsa-miR-6751-5p, hsa-miR-3609, hsa-miR-31-5p, hsa-miR-18a-5p, hsa-miR-5682, hsa-miR-3912-3p, hsa-miR-7110-5p, hsa-miR-215-5p, hsa-miR-3127-3p, hsa-miR-29a-3p, hsa-miR-129-5p, hsa-miR-128-3p, hsa-miR-6803-5p, hsa-miR-30c-5p, hsa-miR-145-5p, hsa-miR-6756-3p, hsa-miR-29c-3p, hsa-miR-520h, hsa-miR-4477a, hsa-miR-4506, hsa-miR-6752-5p, hsa-miR-26b-5p,
hsa-miR-335-5p, hsa-miR-218-5p, hsa-miR-192-5p, hsa-miR-29b-3p, hsa-miR-6835-5p, hsa-miR-6842-5p, hsa-miR-642a-5p, hsa-miR-6871-3p, hsa-miR-27b-3p, hsa-miR-15a-5p, hsa-miR-195-5p
